tryptophan N-monooxygenase activity
Arabidopsis thaliana, Gene Ontology annotations

Catalyzes the multi-step reaction: L-tryptophan + 2 O2 + 2 reduced [NADPH--hemoprotein reductase] = (E)-(indol-3-yl)acetaldehyde oxime + CO2 + 2 H+ + 3 H2O + 2 oxidized [NADPH--hemoprotein reductase].

Identifier: GO:0090489
Parent terms: is a oxidoreductase activity, acting on paired donors, with incorporation or reduction of molecular oxygen, reduced flavin or flavoprotein as one donor, and incorporation of one atom of oxygen
Aspect: molecular function
Evidence codes: EXP inferred from experiment; IEA electronic annotation

Genes annotated directly (2):
- CYP79B2 (cytochrome P450, family 79, subfamily B, polypeptide 2): enables, EXP PMID:10681464; IEA
- CYP79B3 (cytochrome P450, family 79, subfamily B, polypeptide 3): enables, IEA
